cataract 14 multiple types
Mus musculus, Rat Genome Database disease ontology annotations

A cataract that has material basis in heterozygous mutation in the gene encoding gap junction protein alpha-3 (GJA3) on chromosome 13q12.

Identifier: DOID:0110253
Synonyms: CAE3; CTRCT14; GJA3-RELATED DISORDER
Parent terms: is a autosomal dominant disease; is a cataract
Evidence codes: IAGP association of genotype and phenotype; ISO sequence orthology

Genes annotated directly (1):
- Gja3 (gap junction protein, alpha 3): IAGP from MouseDO; ISO from CTD; ISO from OMIM; 1 more
